22q11.2 duplication syndrome
Homo sapiens, Orphanet rare diseases and associated genes

A rare chromosomal anomaly characterized by an extremely variable clinical phenotype and may include heart defects, urogenital abnormalities, velopharyngeal insufficiency with or without cleft palate, and ranging from multiple defects to mild learning difficulties with some individuals being essentially normal.

Identifier: ORPHA:1727
Parent terms: is a Partial duplication of the long arm of chromosome 22 syndrome

Associated genes (1):
- TBX1 (T-box transcription factor 1): role in the phenotype, PMID:19254783
